glycogen storage disease due to acid maltase deficiency, infantile onset
Homo sapiens, GenCC gene-disease validity submissions

Identifier: MONDO:0017694

Genes (1):
- GAA (alpha glucosidase): supportive (autosomal recessive, Orphanet)
